Transcription factor: THAP5 (THAP domain containing 5)
Species: Homo sapiens
Database: ChEA3 tissue library, upper GI
Content: genes co-expressed with the factor in samples of this tissue

Co-expressed genes (300):
CNN2P9, MAGEE2, RP11-674I16.2, KRT8P15, NPFF, MADCAM1, GGT8P, RPL23P11, AADACL3, GAPDHP72, RP11-747H12.5, KIRREL2, RP1-96H9.5, RPL32P33, IZUMO2, RPSAP14, TLK2P1, RPS27P20, ST13P10, RNF4, ZKSCAN8P1, CDH12P2, RPL35AP19, RPL7P49, RP5-1118D24.2,
GPAT2, AKR1E2, SDR16C6P, CLUHP3, AC097713.5, RPL23AP96, RP11-95P9.1, RP11-331F4.4, ZNF554, AIRE, NKX2-3, RPL5P29, BLOC1S5, H3P36, GRM6, AC007325.1, IQSEC2, ANP32BP1, HERC5, RFTN1P1, P3H3, ZNF689, RPL23P10, MDGA2, RP11-449H3.1,
RP11-692N5.2, USP29, NAF1, MDM4, MTMR14, MRGPRX3, CACNA1D, RP11-324J13.1, ZNF461, RPS17P2, TRMT11, CFL1P1, CNPPD1, CNDP2, POLR2H, POM121L7P, RPS23, TAS2R4, ZNF655, AC023491.2, AC079834.1, CX3CL1, PRR3, AC007283.4, DZIP1,
PLAAT4, ITIH5, SAMD4B, DACT3, RXFP1, ACAP1, GPER1, PXMP4, PRKAR1B, RP11-248J23.5, CLUL1, DSCR8, RPL18, RPL21P2, MTCO3P13, GBP4, ZNF43, HOXA7, GPX7, SOBP, TMEM101, RPL35P2, RPL34P23, TMEM68, UBAC2,
AZIN2, SERPING1, DNAAF8, CHCHD7, ZNF304, RPS27AP2, RPL36P16, AC087650.1, RPL5P9, FTH1P7, DFFB, PHLDB1, ZP3, RP11-92K2.2, TM9SF1, CASTOR1, C1orf167, RP11-40C6.2, NECAP2, SLC39A10, HSPB1P2, PARP8, RPS8P3, SPIN1, NOA1,
TTLL10, RPL7P7, G6PC2, ADAM23, GOLGA6L4, RPL24P4, ENDOV, RP9, CD8A, AC159540.14, RP11-307I14.2, TRA2A, WASHC4, RPL4P4, SREK1IP1, CLNS1A, SMIM11, PID1, CTD-2194F4.2, CDH15, SLC17A5, NDN, ARFRP1, ADAMTS7, CREB3,
TMEM35B, ZNG1A, TMEM167B, CATSPERB, AFM, NACA2, KCNMB4, CNTN4, ATF4P4, CCL11, FAM43B, DPCD, TRABD2B, ACP7, VPS37D, DOCK8-AS1, RPL18AP16, SMAD7, IL3RA, LDLRAD3, RPL5P24, TNK1, APOC1, LOX, RP11-80H18.3,
LCTL, HCN1, SLC12A9, FGF7, HPSE2, RPL36AP13, SCFD1, PKMP3, CEACAM22P, C9orf85, DIRC1, LUM, RP11-25H11.1, SIRT2, CSNK1G3, ARHGEF40, EMP3, TMPRSS12, GPR12, AC004453.8, RP11-472I20.5, GAL3ST1, MTCL3, MRPS25, RPS2P39,
AL353898.1, ACER3, MGMT, EXOSC1, TTLL3, PCMTD1P2, RP3-405J10.5, CRX, SNX25, RP11-318C24.1, SP4, KLC4, RP11-44F21.4, ATXN3, PPP1R8P1, R3HCC1, RP11-467L13.5, NELFA, SNRNP48, STK38, UBE2CP1, KCNE1, RP11-722G7.1, RP11-365D9.1, LAYN,
RPL22L1, RP11-392P7.1, OLFML3, ZNF225, FBL, DHX16, PXK, OR1J1, STEAP1B, SLBP, TMEM52B, HYPK, ZNF384, EFEMP2, RPL41P2, AC009060.2, AC009362.2, CTD-2245F17.3, ZSCAN29, MDK, CLIC6, ALKBH2, ZNF300P1, TIPRL, COMMD1,
GTF2IRD2, RPS10P28, MITD1, POLR3D, ARHGAP42P5, PIK3IP1, WDR18, YTHDC1, PFDN5, GEMIN8, RPL32P3, LDHAL6CP, TCF7L1, ATP5PDP4, DAND5, AC004754.3, CCL2, SEC14L6, RPL29P3, GTF2IRD1P1, FAM174B, SLX9, PRPF38A, TMEM14C, GPR180,
C12orf43, PGAM1P5, WNT3, KRTCAP2, NDUFA1, PLA2G2D, CXXC1P1, SINHCAFP2, RP11-161H23.10, GPR141, RPS13, CTC-451P13.1, NALCN, NLRP1, RPL24, WDR48, AMER3, RP11-114H7.1, CCNQ, MS4A2, RPL29P2, TLR10, AC016727.3, SPRN, TCIM
